Organism: Saccharomyces cerevisiae S288C
Source: Gene Ontology annotations
Aspect: biological process
Evidence codes: IDA direct assay

Genes annotated directly (1):
- LTE1 (mitotic regulator LTE1): involved in, IDA (has input BFA1) PMID:19948498

GO term: protein localization to mitotic spindle
A process in which a protein is transported to, or maintained in, a location within a mitotic spindle.
Identifier: GO:1902480
Synonyms: protein localisation in mitotic spindle; protein localisation to mitotic spindle; protein localization in mitotic spindle
Parent terms: is a protein localization to microtubule cytoskeleton
